Organism: Drosophila melanogaster
Source: Alliance of Genome Resources disease annotations
Evidence codes: IEA electronic annotation

Associated genes (1):
- ci (cubitus interruptus): implicated via orthology, IEA based on GLI1 (Hsa)

Disease: preaxial polydactyly I
A polydactyly characterized by the duplication of one or more skeletal components of a biphalangeal thumb and/or hallux that has material basis in homozygous mutation in the GLI1 gene (165220) on chromosome 12q13.
Identifier: DOID:0060987
Synonyms: PPD1; preaxial polydactyly type 1; Thumb polydactyly
Parent terms: is a autosomal recessive disease; is a Preaxial Polydactyly
